Gene list: oculomotor nerve paralysis
Species: Homo sapiens
Database: Harmonizome dataset DISEASES Text-mining Gene-Disease Association Evidence Scores
Set type: disease
Association: gene-disease associations from automated text-mining of biomedical literature
Measurement: association by text-mining

Genes (7):
ARHGEF1 PNMA2 CAMP AVP MBP SMUG1 AFP
